PMC1592643__F3
Homo sapiens, Harmonizome dataset PFOCR Pathway Figure Associations 2024

An altered balance of proapoptotic and antiapoptotic molecules in trauma patients' T cells could indicate specifically increased vulnerability to apoptotic depletion (Pathway Figure Optical Character Recognition, )

Study: PMC1592643
Link: https://pfocr.wikipathways.org/figures/PMC1592643__F3.html
Set type: pathway
Association: protein-pathway associations extracted from figures in published literature
Measurement: association by literature curation

Genes (16):
TNFRSF25 CAD BID DIABLO BAD GAS2 TNF ENDOG DAPK2 FAS CD27 APAF1 ROCK1 HTRA2 DAPK3 FAF1
